Organism: Sus scrofa
Source: Gene Ontology annotations
Aspect: biological process
Evidence codes: IEA electronic annotation

Genes annotated directly: involved in, IEA (5):
- APLNR (apelin receptor)
- BMP2 (bone morphogenetic protein 2)
- BMP7 (bone morphogenetic protein 7)
- ROBO2 (roundabout guidance receptor 2)
- TBX20 (T-box transcription factor 20)

Further genes annotated to more specific terms (5):
DCHS1, SNAI1, ENG, NOTCH1, SMAD4

GO term: endocardial cushion formation
The developmental process pertaining to the initial formation of an endocardial cushion. The endocardial cushion is a specialized region of mesenchymal cells that will give rise to the heart septa and valves.
Identifier: GO:0003272
Parent terms: is a anatomical structure formation involved in morphogenesis; part of endocardial cushion morphogenesis
Child terms with annotated genes: epithelial to mesenchymal transition involved in endocardial cushion formation (4); cell migration involved in endocardial cushion formation (2)
